Set: KEGG_MEDICUS_REFERENCE_INACTIVATION_OF_CAMKII_BY_INDUCING_SERCA2
Species: Homo sapiens
Database: MSigDB 2026.2.Hs, KEGG MEDICUS pathways
Description: Pathway Definition from KEGG: MERTK -> ERK => SERCA2 -| CAMK2. Inactivation of CaMKII by inducing SERCA2. Pathway ID: N01775. Pathway type: Reference. Pathway class: nt06535 Efferocytosis.
Exact source: N01775

Members (8):
- MERTK (MER proto-oncogene, tyrosine kinase)
- CAMK2D (calcium/calmodulin dependent protein kinase II delta)
- ATP2A2 (ATPase sarcoplasmic/endoplasmic reticulum Ca2+ transporting 2)
- CAMK2B (calcium/calmodulin dependent protein kinase II beta)
- CAMK2G (calcium/calmodulin dependent protein kinase II gamma)
- CAMK2A (calcium/calmodulin dependent protein kinase II alpha)
- MAPK1 (mitogen-activated protein kinase 1)
- MAPK3 (mitogen-activated protein kinase 3)
